Galdieria sulphuraria: curated Gene Ontology annotations
Source: UniProt-GOA
Evidence codes: IDA direct assay; ISS sequence or structural similarity

cytoplasm (cellular component, GO:0005737)
- PMM (Phosphomannomutase): located in, ISS

GDP-mannose biosynthetic process (biological process, GO:0009298)
- PMM: involved in, IDA PMID:9003801

phosphomannomutase activity (molecular function, GO:0004615)
- PMM: enables, IDA PMID:9003801
